Disease: Naegeli-Franceschetti-Jadassohn syndrome
Species: Danio rerio
Database: Alliance of Genome Resources disease annotations
Description: A ectodermal dysplasia characterized by reticulate hyperpigmentation that made fade with age, palmoplantar keratoderma, absence of dermatoglyphics, abnormal sweat function and dental anomalies that has material basis in heterozygous mutation in the KRT14 gene on chromosome 17q21.2.
Identifier: DOID:0111528
Synonyms: Naegeli syndrome; NFJS; NFJ syndrome
Parent terms: is a autosomal dominant disease; is a hypohidrosis; is a ectodermal dysplasia; is a palmoplantar keratosis
Evidence codes: IEA electronic annotation

Associated genes (7):
- cyt1 (type I cytokeratin, enveloping layer): implicated via orthology, IEA based on KRT14 (Hsa)
- cyt1l (type I cytokeratin, enveloping layer, like): implicated via orthology, IEA based on KRT14 (Hsa)
- krt96 (keratin 96): implicated via orthology, IEA based on KRT14 (Hsa)
- krt17 (keratin 17): implicated via orthology, IEA based on KRT14 (Hsa)
- krt91 (keratin 91): implicated via orthology, IEA based on KRT14 (Hsa)
- krt97 (keratin 97): implicated via orthology, IEA based on KRT14 (Hsa)
- krt92 (keratin 92): implicated via orthology, IEA based on KRT14 (Hsa)
